Organism: Homo sapiens
Source: miEAA, GO Annotations indirect mature

microRNAs (50):
hsa-let-7b-5p, hsa-miR-106b-3p, hsa-miR-1229-3p, hsa-miR-124-3p, hsa-miR-149-5p, hsa-miR-17-3p, hsa-miR-17-5p, hsa-miR-218-5p, hsa-miR-23b-3p, hsa-miR-25-3p, hsa-miR-26b-5p, hsa-miR-296-3p, hsa-miR-29b-2-5p, hsa-miR-29c-3p, hsa-miR-320a-3p, hsa-miR-324-3p, hsa-miR-325, hsa-miR-329-5p, hsa-miR-331-3p, hsa-miR-342-5p, hsa-miR-3929, hsa-miR-423-5p, hsa-miR-4464, hsa-miR-4478, hsa-miR-4748,
hsa-miR-484, hsa-miR-501-5p, hsa-miR-548ac, hsa-miR-548ae-3p, hsa-miR-548ah-3p, hsa-miR-548aj-3p, hsa-miR-548am-3p, hsa-miR-548aq-3p, hsa-miR-548bb-3p, hsa-miR-548d-3p, hsa-miR-548h-3p, hsa-miR-548j-3p, hsa-miR-548x-3p, hsa-miR-548z, hsa-miR-615-3p, hsa-miR-628-3p, hsa-miR-644a, hsa-miR-6509-5p, hsa-miR-7-5p, hsa-miR-766-3p, hsa-miR-769-3p, hsa-miR-877-3p, hsa-miR-92a-3p, hsa-miR-93-5p, hsa-miR-96-5p

microRNA set: killing by host of symbiont cells (GO:0051873)
